Organism: Homo sapiens
Source: Harmonizome dataset GO Molecular Function Annotations
Set type: molecular function
Association: gene-molecular function associations from curated gene annotations
Measurement: association by literature curation

Genes (16):
ASMT, ASMTL, BCDIN3D, CMTR1, CMTR2, COMT, COMTD1, COQ3, HENMT1, ICMT, LCMT1, LRTOMT, MRM2, PCMT1, PCMTD1, PCMTD2

Gene list: o-methyltransferase activity
Catalysis of the transfer of a methyl group to the oxygen atom of an acceptor molecule. (Gene Ontology, GO_0008171)
Link: http://amigo.geneontology.org/amigo/term/GO:0008171
